Organism: Schizosaccharomyces pombe
Source: Gene Ontology annotations
Aspect: biological process
Evidence codes: IEA electronic annotation

Genes annotated directly (1):
- spg1 (GTPase Spg1): involved in, IEA

Further genes annotated to more specific terms (86):
alm1, apc11, apc5, arf6, ark1, atf1, bub3, cdc10, cdc11, cdc13, cdc2, cdc25, cdc7, cdr1, cdr2, cek1, cig1, cig2, clp1, clr6, crs1, csk1, cut12, cut23, cut9,
dad1, dad3, dfp1, dhp1, dis2, dma1, dnt1, etd1, fin1, gef1, gsk3, hcn1, hsk1, igo1, kin1, klp5, klp6, mek1, mob1, nup60, par1, par2, pas1, pat1, pck1,
pdk1, pef1, plo1, pom1, ppb1, pph3, ppk18, puc1, pyp3, rad3, rga7, rgf2, rgf3, rho1, rum1, scd1, sds22, sds23, shk1, sid2, sin1, spc7, ssp1, ssp2, ssu72,
sty1, syt22, tel1, tor1, tor2, ubc11, ubc4, ulp1, wee1, wis1, zds1

GO term: positive regulation of cell cycle process
Any process that increases the rate, frequency or extent of a cellular process that is involved in the progression of biochemical and morphological phases and events that occur in a cell during successive cell replication or nuclear replication events.
Identifier: GO:0090068
Parent terms: is a regulation of cell cycle process; is a positive regulation of cell cycle
Regulates: positively regulates cell cycle process
Child terms with annotated genes: positive regulation of nuclear cell cycle DNA replication (6); positive regulation of telomere maintenance via semi-conservative replication (1); positive regulation of cytokinesis (19); positive regulation of meiotic nuclear division (2); positive regulation of mitotic nuclear division (19); positive regulation of sister chromatid cohesion (1); positive regulation of chromosome segregation (21); positive regulation of ascospore formation (1); positive regulation of mitotic cell cycle spindle assembly checkpoint (1); positive regulation of mitotic spindle organization (1); positive regulation of mitotic recombination-dependent replication fork processing (4); positive regulation of cell cycle switching, mitotic to meiotic cell cycle (2); positive regulation of regulation of ascospore wall (1->3)-beta-D-glucan biosynthetic process (2); positive regulation of cell septum assembly (9); positive regulation of cell cycle phase transition (49); positive regulation of meiotic DNA double-strand break formation (2); positive regulation of mitotic chromosome condensation (2); positive regulation of chromosome separation (20); positive regulation of spindle assembly (1)
